Organism: Bos taurus
Source: Gene Ontology annotations
Aspect: biological process
Evidence codes: IEA electronic annotation; ISS sequence or structural similarity

Genes annotated directly (1):
- BCCIP (BRCA2 and CDKN1A interacting protein): involved in, ISS

Genes annotated directly: involved in, IEA (6):
- DAG1 (dystroglycan 1)
- CEP350 (centrosomal protein 350)
- GCC2 (GRIP and coiled-coil domain containing 2)
- F1MDL7
- PCM1 (pericentriolar material 1)
- CEP43 (centrosomal protein 43)

Further genes annotated to more specific terms (5):
- BICD2 (BICD cargo adaptor 2)
- CEP19 (centrosomal protein 19)
- MAP1S
- CCDC68 (coiled-coil domain containing 68)
- NIN (ninein)

GO term: microtubule anchoring
Any process in which a microtubule is maintained in a specific location in a cell.
Identifier: GO:0034453
Parent terms: is a microtubule cytoskeleton organization
Child terms with annotated genes: microtubule anchoring at microtubule organizing center (6)
